Organism: Homo sapiens
Source: miEAA, NPInter mature

microRNAs (7):
hsa-miR-3135a, hsa-miR-3142, hsa-miR-3176, hsa-miR-4252, hsa-miR-432-3p, hsa-miR-526b-3p, hsa-miR-552-3p

microRNA set: PILRA
